Organism: Canis lupus familiaris
Source: Gene Ontology annotations
Aspect: biological process
Evidence codes: IEA electronic annotation

Genes annotated directly (3):
- KATNB1 (katanin regulatory subunit B1): involved in, IEA
- SPAST (spastin): involved in, IEA
- STMN2 (stathmin 2): involved in, IEA

GO term: positive regulation of microtubule depolymerization
Any process that activates or increases the frequency, rate or extent of microtubule depolymerization.
Identifier: GO:0031117
Synonyms: microtubule destabilization; positive regulation of microtubule disassembly; up regulation of microtubule depolymerization; up-regulation of microtubule depolymerization; upregulation of microtubule depolymerization
Parent terms: is a positive regulation of microtubule polymerization or depolymerization; is a regulation of microtubule depolymerization; is a positive regulation of protein depolymerization; is a positive regulation of supramolecular fiber organization
Regulates: positively regulates microtubule depolymerization
